Gene set: egg laying variant WBPhenotype:0000640
Species: Caenorhabditis elegans
Database: WormEnrichr library Phenotypes WormBase 2018
Set type: genes associated with a phenotype

Genes (402):
nhr-67, heri-1, F31F4.1, ham-1, C18E3.4, him-4, C39B10.1, lin-45, D1046.2, adsl-1, vit-3, arx-5, unc-98, smk-1, pph-4.1, sur-6, sem-2, M03F4.6, mlc-2, col-35, pph-4.2, lin-24, unc-62, unc-73, F01D5.4,
unc-52, zyg-11, spp-3, daf-25, mtm-3, sem-5, sop-2, unc-65, snrp-40.2, unc-85, ham-3, unc-31, dpy-8, F36A2.3, let-526, age-1, egl-5, mdt-17, npp-2, srf-4, egl-20, pdk-1, nipi-3, lin-42, daf-7,
nsy-4, unc-114, 21ur-15508, coq-1, nifk-1, tra-2, F22D3.5, mig-5, C05G5.7, bltp-3B, ent-2, cogc-4, lin-41, mlc-3, T23E1.2, B0025.5, unc-86, clr-1, tfg-1, hlh-31, eya-1, lin-59, catp-3, vit-5, kle-2,
nol-10, dpy-11, eif-4A3, dcr-1, eat-3, dyrb-1, madd-2, pat-2, ppfr-4, ZK1127.5, hlh-29, gsp-2, mir-8205, vab-9, adr-1, snx-3, ivph-3, rhgf-1, ssb-1, dpy-22, let-23, egl-50, elp-1, lin-33, rbm-25,
gtl-2, hil-1, let-7, cha-1, hop-1, rege-1, trpp-8, egl-13, nath-10, dre-1, oac-54, mig-12, trcs-1, unc-93, metr-1, let-253, R08F11.1, ZK546.19, snfc-5, sart-3, tra-4, arp-11, mrp-6, ccb-1, ent-1,
rib-2, skp-1, gon-14, egl-8, mig-2, rbm-34, lin-28, fzr-1, unc-83, sox-2, unc-61, fox-1, mig-1, mdt-4, gex-3, unc-60, his-66, egl-3, uba-2, egl-17, flp-18, mig-15, frh-1, ife-4, hda-2,
prp-40, dab-1, sel-10, ceh-20, egl-15, egl-2, cnd-1, rol-6, dpy-7, pax-3, aff-1, lin-2, myrf-1, hda-3, fat-6, egl-9, Y41D4B.11, pen-2, C29F9.12, toc-1, arl-5, elb-1, egl-4, Y51H7C.41, lin-29,
ZK262.8, mig-10, sec-10, asd-2, mab-31, C25A11.10, wapl-1, daf-8, zyg-1, unc-23, cki-1, abtm-1, dpy-27, aph-2, unc-47, ifb-1, sup-17, F29B9.5, her-1, Y47G6A.15, cyk-1, dpy-26, C52B11.4, wnk-1, nfi-1,
Y57E12AL.1, egl-26, mrps-23, F21H12.3, C03A7.2, atrn-1, unc-43, bar-1, tni-1, T08B2.11, pnk-4, hst-2, let-716, bus-24, ref-2, vgln-1, hpo-11, K08C9.7, let-60, Y55D5A.1, T01B7.5, hlh-28, rnp-6, lido-18, wve-1,
ceh-54, twk-18, unc-103, egl-30, etr-1, 21ur-5298, gsto-1, sex-1, mau-2, sdz-24, unc-15, txdc-9, sdc-2, zyg-9, ptc-2, gtnt-39, mpk-1, rml-4, C49A1.11, kin-1, snrp-27, repo-1, nhr-23, dnj-8, C37H5.5,
C05C8.5, ifa-3, lin-39, sem-4, fat-7, dmd-5, grdn-1, unc-70, subs-4, gsa-1, gex-2, hlh-8, unc-101, ast-1, dcn-1, mig-14, F34H10.1, snrp-200, unc-87, ulp-4, puf-12, lin-35, glb-12, rpa-2, unc-38,
elo-5, egl-45, csn-2, C26B9.3, pes-8, nasp-1, ubc-9, ile-2, lin-14, abi-1, elt-1, hbl-1, sma-1, emb-4, sur-2, lin-52, cbp-2, wrn-1, unc-78, pad-2, cyc-1, unc-39, bed-3, vit-4, snx-1,
lin-3, nex-3, let-4, imp-2, sptf-3, nhr-25, rho-1, wdr-23, daf-1, atx-2, acn-1, lev-11, oac-46, C10C6.9, mau-1, rfl-1, csnk-1, F33H2.2, rack-1, mom-5, gro-3, ptc-1, daf-14, fkh-6, lin-31,
sups-1, srrt-1, egl-19, vab-23, sgk-1, sdha-2, zyg-12, gpa-12, F37B12.1, his-65, exp-1, unc-59, eff-1, goa-1, gon-4, Y39A1A.22, nssp-79, gpb-1, syd-9, unc-95, srf-9, aldo-2, scpl-1, unc-54, ipgm-1,
unc-40, srf-8, lin-12, sem-3, H41C03.1, unc-45, lin-40, rib-1, ftt-2, ula-1, krr-1, egl-27, vps-35, fat-2, sod-1, ham-2, arx-4, unc-53, set-2, daf-4, egl-43, ZK688.9, sos-1, ctl-2, unc-51,
C15A11.2, ain-1, Y41D4B.4, unc-119, ttbk-3, sbp-1, hlh-17, skr-2, fnta-1, B0207.6, hlh-32, mau-5, pry-1, daf-2, egl-38, ebp-1, pbs-6, spd-1, Y105E8B.10, sqv-2, unc-112, gmd-2, elo-2, mua-6, unc-96,
sel-12, C36E6.2
